regulation of neurotransmitter receptor activity (GO:0099601)
Caenorhabditis elegans, WormEnrichr library GO Biological Process GeneRIF Predicted zscore

Set type: genes predicted for the term from their co-expression with genes already linked to it

Genes (200):
nhr-1 ilcr-1 sul-2 clip-1 exp-2 unc-13 aex-3 ser-2 pghm-1 tmem-132 dop-2 unc-10 amt-3 pdfr-1 W05H12.1 unc-14 gpr-158 rimb-1 pdf-1 F10E7.9 jnk-1 ncx-4 F21D12.3 unc-104 pll-1
nep-21 lgc-38 gar-2 abts-3 flp-1 lgc-58 nep-26 nlp-14 npr-16 pde-4 cpna-5 F54C9.7 unc-1 sue-1 twk-17 VM106R.1 sipa-1 gbb-2 daf-5 npr-3 arrd-17 glb-24 madd-4 cho-1 unc-77
nanp-1 clh-2 F54G2.1 dyn-1 ckk-1 dmsr-1 seb-3 ccb-1 nep-11 lgc-46 dop-1 unc-2 pitp-1 sol-1 marc-5 pde-3 unc-18 nrx-1 nca-2 daf-37 syd-1 ptl-1 lge-1 tbc-16 unc-7
lron-5 frpr-9 unc-80 tag-180 dgk-5 unc-41 mpz-1 ptp-3 K09E4.4 cest-19 cah-6 egl-2 cab-1 acy-2 aexr-3 cah-2 ida-1 unc-43 kcnl-1 sad-1 kcnl-3 gnrr-4 F32B5.7 nrsn-1 F25E5.16
kvs-3 dop-5 lim-9 unc-9 gar-1 unc-79 cha-1 mfsd-6 F19C6.3 glr-5 glb-25 plc-1 twk-2 tpa-1 apt-9 ZK721.3 tyra-3 pde-1 Y54G2A.26 sbt-1 jip-1 rab-3 cal-4 cdka-1 F28E10.1
C03H5.6 snn-1 arrd-6 unc-103 H10E21.5 rgs-6 ubc-17 eat-4 rpy-1 ssr-2 npr-18 glc-3 tbc-8 K02F2.5 DH11.5 snt-4 unc-36 unc-58 arcp-1 egl-21 shl-1 H01G02.3 dgk-3 rbf-1 slo-1
Y73F8A.5 C26D10.6 egl-8 gpa-7 npr-7 avr-14 srsy-2 fmil-1 T28D6.5 dmsr-8 tom-1 ZK265.7 snt-3 gbb-1 scd-2 snt-1 frm-3 prhg-1 nssp-70 ZC581.9 shk-1 qui-1 inx-1 flp-9 frm-8
lev-10 F14B6.2 ckr-1 mgl-3 drn-1 mec-1 lgc-56 trp-2 npr-2 trk-1 twk-43 T12A7.2 kin-1 lgc-39 ckr-2 rga-6 dgk-1 unc-25 unc-17 K05F1.6 cmk-1 bug-1 gpcp-1 F20A1.4 Y106G6G.2
